# diphosphomevalonate decarboxylase activity

Organism: Candidozyma auris
Source: Gene Ontology annotations
Aspect: molecular function
Evidence codes: IEA electronic annotation

Catalysis of the reaction: (R)-5-diphosphomevalonate + ATP = ADP + CO2 + H+ + isopentenyl diphosphate + phosphate.

Genes annotated directly (1):
- CJI97_001340: enables, IEA

Identifier: GO:0004163
Parent terms: is a carboxy-lyase activity
